carboxypeptidase N deficiency
Rattus norvegicus, Rat Genome Database disease ontology annotations

A plasma protein metabolism disease characterized by low levels of carboxypeptidase N in the serum that may result in episodic angioedema, chronic urticaria, asthma and/or allergic hypersensitivity that has material basis in homozygous or compound heterozygous mutation in the CPN1 gene on chromosome 10q24.2.

Identifier: DOID:0111583
Synonyms: anaphylotoxin inactivator deficiency; CPND; deficiency of carboxypeptidase B
Parent terms: is a autosomal recessive disease; is a plasma protein metabolism disease; is a amino acid metabolic disorder
Evidence codes: ISO sequence orthology

Genes annotated directly (1):
- Cpn1 (carboxypeptidase N subunit 1): ISO from CTD; ISO from OMIM; ISO from ClinVar PMID:25741868
